# isoleucine-tRNA ligase activity

Organism: Xenopus tropicalis
Source: Gene Ontology annotations
Aspect: molecular function
Evidence codes: IBA biological aspect of ancestor; IEA electronic annotation

Catalysis of the reaction: L-isoleucine + ATP + tRNA(Ile) = L-isoleucyl-tRNA(Ile) + AMP + diphosphate + 2 H+.

Genes annotated directly (2):
- iars2 (isoleucyl-tRNA synthetase 2, mitochondrial): enables, IEA; IBA
- iars1 (isoleucyl-tRNA synthetase 1): enables, IEA; IBA

Identifier: GO:0004822
Synonyms: isoleucyl-tRNA synthetase activity
Parent terms: is a aminoacyl-tRNA ligase activity
